Set: IGSF21-AS1
Species: Homo sapiens
Database: Enrichr library lncHUB lncRNA Co-Expression
Set type: genes whose expression correlates most with the named gene across public RNA-seq samples
Resource: https://amp.pharm.mssm.edu/lnchub/

Genes (100):
- USP17L25 (ubiquitin specific peptidase 17 like family member 25)
- OR5A2 (olfactory receptor family 5 subfamily A member 2)
- TEX29 (testis expressed 29)
- OR14A2 (olfactory receptor family 14 subfamily A member 2)
- OR51S1 (olfactory receptor family 51 subfamily S member 1)
- CSKMT (citrate synthase lysine methyltransferase)
- ZNF805 (zinc finger protein 805)
- RAX (retina and anterior neural fold homeobox)
- ZNF532 (zinc finger protein 532)
- KCNRG (potassium channel regulator)
- SPATA31G1 (SPATA31 subfamily G member 1)
- MBD3L3 (methyl-CpG binding domain protein 3 like 3)
- ZNF587B (zinc finger protein 587B)
- ASH1L (ASH1 like histone lysine methyltransferase)
- USP17L22 (ubiquitin specific peptidase 17 like family member 22)
- IZUMO4 (IZUMO family member 4)
- TAMALIN (trafficking regulator and scaffold protein tamalin)
- OCLM
- USP17L29 (ubiquitin specific peptidase 17 like family member 29)
- ZNF717 (zinc finger protein 717)
- USP17L26 (ubiquitin specific peptidase 17 like family member 26)
- LHX3 (LIM homeobox 3)
- OR13G1 (olfactory receptor family 13 subfamily G member 1)
- TAS2R7 (taste 2 receptor member 7)
- OR2A2 (olfactory receptor family 2 subfamily A member 2)
- ZC3H6 (zinc finger CCCH-type containing 6)
- USP17L21 (ubiquitin specific peptidase 17 like family member 21)
- OR9I1 (olfactory receptor family 9 subfamily I member 1)
- OR51A7 (olfactory receptor family 51 subfamily A member 7)
- USP17L28 (ubiquitin specific peptidase 17 like family member 28)
- DPEP2NB (DPEP2 neighbor)
- DDI2 (DDI proteasomal shuttling factor 2)
- KRTAP20-3 (keratin associated protein 20-3)
- USP17L27 (ubiquitin specific peptidase 17 like family member 27)
- EDRF1 (erythroid differentiation regulatory factor 1)
- ACACA (acetyl-CoA carboxylase alpha)
- PBOV1 (prostate and breast cancer overexpressed 1)
- TSKS (testis specific serine kinase substrate)
- CDY1B (chromodomain Y-linked 1B)
- ANKRD30A (ankyrin repeat domain 30A)
- LCLAT1 (lysocardiolipin acyltransferase 1)
- GPR82 (G protein-coupled receptor 82)
- WDR74 (WD repeat domain 74)
- RCHY1 (ring finger and CHY zinc finger domain containing 1)
- TRPM5 (transient receptor potential cation channel subfamily M member 5)
- OR51C1 (olfactory receptor family 51 subfamily C member 1)
- RYR2 (ryanodine receptor 2)
- USP17L13 (ubiquitin specific peptidase 17 like family member 13)
- USP17L11 (ubiquitin specific peptidase 17 like family member 11)
- OR5D16 (olfactory receptor family 5 subfamily D member 16)
- CFAP69 (cilia and flagella associated protein 69)
- POU5F2 (POU domain class 5, transcription factor 2)
- MBD3L2 (methyl-CpG binding domain protein 3 like 2)
- GHRH (growth hormone releasing hormone)
- H4C16 (H4 histone 16)
- OR8H1 (olfactory receptor family 8 subfamily H member 1)
- OR5B17 (olfactory receptor family 5 subfamily B member 17)
- TEX53 (testis expressed 53)
- TDRD1 (tudor domain containing 1)
- MALT1 (MALT1 paracaspase)
- OR6F1 (olfactory receptor family 6 subfamily F member 1)
- NOTCH2NLA (notch 2 N-terminal like A)
- ADAM20 (ADAM metallopeptidase domain 20)
- ISG15 (ISG15 ubiquitin like modifier)
- XKR6 (XK related 6)
- MTRNR2L13 (MT-RNR2 like 13 (pseudogene))
- NDUFS6 (NADH:ubiquinone oxidoreductase subunit S6)
- OR51T1 (olfactory receptor family 51 subfamily T member 1)
- USP17L24 (ubiquitin specific peptidase 17 like family member 24)
- ZBTB20 (zinc finger and BTB domain containing 20)
- UBN2 (ubinuclein 2)
- OR1L4 (olfactory receptor family 1 subfamily L member 4)
- C11orf65 (chromosome 11 open reading frame 65)
- IGFBP6 (insulin like growth factor binding protein 6)
- PRR16 (proline rich 16)
- ZNF852 (zinc finger protein 852)
- TAS2R30 (taste 2 receptor member 30)
- IQCJ (IQ motif containing J)
- TAS1R3 (taste 1 receptor member 3)
- USP17L7 (ubiquitin specific peptidase 17 like family member 7)
- DEFB121 (defensin beta 121)
- GOLGB1 (golgin B1)
- OVOL3 (ovo like zinc finger 3)
- SLC15A2 (solute carrier family 15 member 2)
- CDKL5 (cyclin dependent kinase like 5)
- PTGIR (prostaglandin I2 receptor)
- NTHL1 (nth like DNA glycosylase 1)
- ZNF460 (zinc finger protein 460)
- ASB14 (ankyrin repeat and SOCS box containing 14)
- RALGAPA1 (Ral GTPase activating protein catalytic subunit alpha 1)
- TNFRSF4 (TNF receptor superfamily member 4)
- TTC6 (tetratricopeptide repeat domain 6)
- NBPF19 (NBPF member 19)
- PRSS48 (serine protease 48)
- OR5D13 (olfactory receptor family 5 subfamily D member 13)
- LRCOL1 (leucine rich colipase like 1)
- ZFX (zinc finger protein X-linked)
- KMT2C (lysine methyltransferase 2C)
- ZNF483 (zinc finger protein 483)
- ZNF782 (zinc finger protein 782)
